Relations of Homo sapiens SOHLH2 in MSigDB transcription factor motif sets, through Pathway Commons

SOHLH2 has its expression controlled by ATP12A; FOXL1; GFI1; LHX3; MYOD1; PAX4; STAT4; VSX1.